Set: MP:0000825 dilated lateral ventricles
Species: Mus musculus
Database: Enrichr library MGI Mammalian Phenotype 2017
Set type: genes associated with a phenotype

Genes (42):
Cetn2, Gdf7, Hydin, Ophn1, Hsf1, Dhcr7, Arhgap5, Fzd3, Jam3, E2f5, Foxj1, Mdm4, Lbr, Htt, Hsf2, Nfia, Nme7, Foxc1, Bbs1, Pomgnt1, Nek1, Ulk4, Tal2, Celsr2, Psen1,
Mboat7, Mycbp2, Col18a1, Nfix, Mapk8ip3, Cdk5r1, L1cam, Llgl1, Zfp423, Pkd1, Zic5, Napa, Atat1, Msi1, Chd7, Myh10, Ppard
